asbestos-related lung carcinoma
Rattus norvegicus, Alliance of Genome Resources disease annotations

Identifier: DOID:7596
Parent terms: is a lung carcinoma
Evidence codes: IEA electronic annotation

Associated genes (3):
- Rarb (retinoic acid receptor, beta): implicated via orthology, IEA based on RARB (Hsa)
- Kif5a (kinesin family member 5A): marker via orthology, IEA based on KIF5A (Hsa)
- Adam28 (ADAM metallopeptidase domain 28): marker via orthology, IEA based on ADAM28 (Hsa)
